microRNA set: Cyp1a2
Species: Mus musculus
Database: miEAA, miRTarBase mature

microRNAs (1):
- mmu-miR-320-3p
